# mitotic DNA replication checkpoint (GO:0033314)

Organism: Caenorhabditis elegans
Source: WormEnrichr library GO Biological Process GeneRIF Predicted zscore
Set type: genes predicted for the term from their co-expression with genes already linked to it

Genes (200):
abi-1, alg-5, ani-2, aptf-3, ari-1.4, B0261.7, C08F8.3, C13G5.2, C16C8.12, C27D9.1, C27F2.7, C28A5.1, C30G12.6, C50B6.3, C50E3.5, cas-2, cbd-1, cdc-25.1, cep-1, cey-2, cey-3, cgh-1, chs-1, coh-4, cpb-3,
cpg-1, ctf-4, cye-1, cyp-31A3, czw-1, D1044.6, deps-1, dgtr-1, dna-2, dnsn-1, drp-1, drsh-1, dsb-2, duo-1, duo-3, egg-2, egg-3, eri-1, F26G1.1, F40F8.11, F41G3.6, F45F2.10, F46B6.5, F54E12.2, F55A11.4,
F56C9.6, gla-3, gld-3, gldi-5, glh-3, gln-5, glp-1, gon-14, gon-4, H04D03.2, H31G24.3, har-2, hcp-1, hcp-4, herd-1, heri-1, him-1, him-17, hira-1, hop-1, hpo-40, hrde-1, hrpk-2, hsr-9, htp-3,
ifet-1, ima-1, ima-2, ints-7, inx-22, isw-1, K05C4.4, K09E3.7, K11H3.4, K11H3.8, K12D12.5, klc-1, klp-19, let-99, lex-1, lotr-1, M116.5, mbtr-1, mcm-10, memi-1, memi-2, memi-3, mex-1, mex-5, mip-1,
mip-2, mre-11, msh-2, msh-6, mut-7, nasp-2, nefr-1, nemp-1, nmy-2, nop-1, nos-1, npp-10, npp-14, npp-15, npp-9, ntl-2.2, oma-2, oops-1, orc-1, orc-4, parp-1, pash-1, pgap-1, pid-5, plk-1,
plk-2, pold-1, puf-11, puf-3, puf-5, puf-6, puf-8, R06C7.2, R07B7.2, R09A8.1, R10H10.7, R119.1, R11D1.1, rad-51, rad-54.L, rcor-1, rde-3, rev-3, rga-3, rme-2, rmh-1, rnp-8, rod-1, rpap-2, rtel-1,
scc-1, sep-1, set-24, slx-1, smc-5, smc-6, snpc-1.2, snpc-4, spd-2, spd-5, spn-4, sqv-5, such-1, sumv-1, sun-1, T05F1.2, T07C4.3, T10C6.7, T13F2.6, T22D1.5, T24D1.2, T26A5.2, tbc-2, tbcd-1, tim-1,
tpp-2, ubxn-6, ufd-3, usip-1, W03C9.2, W05F2.6, W06B4.1, wago-1, wdr-5.3, wee-1.3, wrn-1, xnd-1, xpf-1, Y110A7A.9, Y32B12B.4, Y43E12A.3, Y48G1BL.5, ythc-2, zif-1, zim-3, zipt-7.1, ZK973.1, ztf-1, zwl-1, zyg-9
